# AAK1 human kinase ARCHS4 coexpression

Organism: Homo sapiens
Source: Enrichr library ARCHS4 Kinases Coexp
Set type: genes whose expression correlates most with the named gene across public RNA-seq samples
Resource: http://amp.pharm.mssm.edu/archs4

Genes (299):
ABCA9 ABCC9 ACOT11 ACSL6 ADAM22 ADAM32 ADAMTSL3 AGAP2 AGO3 AK5 AKAP11 AKAP13 AKR1B15 AL023806.1 AL672296.1 ANK2 ANK3 ANKRD12 ANKRD44 AP000769.1 ARHGAP26 ARHGEF12 ARHGEF9 ARID1B ARIH1
ARL17A ASB3 ASH1L ASPA ASTN2 ATM ATP2B2 ATP2B3 ATP9B ATXN3 B4GALNT2 BCL11B BLOC1S6 BLTP1 BSN C2CD3 C4orf36 CA5A CACNA1A CACNA1C CACNA1I CACNB4 CADM2 CADPS CAMK2A
CAMK2B CAMK4 CCDC122 CCDC125 CCDC144A CDKL5 CFAP69 CFLAR CHST12 CLASP1 CLN5 CNKSR2 CNTN1 CYB5R4 CYB5R5 CYLD CYP46A1 CYSLTR1 DDHD1 DGKH DIRAS2 DISP2 DLG2 DLGAP1 DMAC2L
DNAJC6 DNM3 DPP6 ELK4 EML6 EPC1 ERVW-1 ETS1 EXOSC6 EYS FAM135B FAM221A FAM228B FAM241A FBXL20 FBXO15 FRK FRRS1L FSIP2 FTO GABRA1 GABRA4 GADL1 GNAO1 GPR137C
GPR155 GPRASP1 GRIN2A GSTO2 GVINP1 HCN1 HECTD4 HELB HERC1 HIVEP2 HLA-DQA1 HNRNPA1P54 HOOK3 HTN1 IDS INO80C INPP4A INTS6 INTU IPCEF1 IQCF3 ITK KALRN KCNA1 KCNA2
KCNB1 KCNC2 KCNC4 KCNE4 KCNMA1 KCNV1 KIAA0513 KIAA1328 KIAA1549L KIF5A KLRD1 KMT2A KMT2C KPNA5 KSR2 KYNU LNPEP LONRF2 LPP MACF1 MAP1A MAST3 MBD5 MCF2L2 MDM4
MECP2 MIGA1 MIPOL1 MON2 MORC4 MPV17L MRTFB MTRFR MYCBP2 MYLK3 MYO5A N4BP2L2 NAPB NAV3 NEDD4 NEGR1 NFAT5 NMNAT2 NOPCHAP1 NTM NTRK3 ODF2L OLA1P3 OPCML OPHN1
ORC4 PARP15 PCLO PCSK7 PEAK1 PEX26 PEX5L PGBD4 PHC3 PHF24 PIK3R1 PLCB1 PLEKHA1 POLR2J3 POU5F2 PRKCA PRKCE PSD3 PTPN4 PTPRT PURA RALGAPA1 RASEF RASGRF1 RASGRF2
RBFOX1 RCAN3 RGPD5 RGPD6 RGS7 RICTOR RIMS2 RNF115 RORA RP11-10O17.1 RP11-124L9.2 RP11-307A17.2 RP11-686D22.10 RPAP2 RPH3A RPS6KA5 RUFY3 SCAI SCN2A SCN3B SCN8A SFI1 SFT2D2 SHISA9 SLC12A5
SLC16A7 SLC24A2 SLC35E3 SLC4A10 SLC6A17 SLFN12L SMAD2 SMG1 SNAP25 SNAP91 SPATA6L SPOCK2 ST8SIA3 STXBP1 STXBP5L SULT1B1 SV2B SYN1 SYN2 SYNJ1 SYT1 SYT16 SZT2 TANC2 TAOK1
TBC1D8B TCAF2 TCF7 TIGD1 TMEM106B TMEM130 TMEM182 TMEM212 TMOD2 TNRC6B TOGARAM2 TRABD2A TTBK2 TTC39B TTC7B TTLL7 UNC13A UNC80 USF3 USP34 UTRN VAMP2 VPS13B VPS13C VPS13D
VSNL1 WDFY3 WDPCP WDR7 WTIP XRN1 YIPF4 ZBTB20 ZBTB25 ZBTB37 ZBTB8B ZC3H11D ZNF26 ZNF264 ZNF365 ZNF37A ZNF37BP ZNF445 ZNF471 ZNF483 ZNF506 ZNF562 ZNF670-ZNF695 ZNF891
